GO term: interleukin-10-mediated signaling pathway
Species: Canis lupus familiaris
Database: Gene Ontology annotations
Description: The series of molecular signals initiated by interleukin-10 binding to its receptor on the surface of a target cell, and ending with the regulation of a downstream cellular process, e.g. transcription.
Identifier: GO:0140105
Synonyms: IL-10-mediated signaling pathway; interleukin-10-mediated signalling pathway
Parent terms: is a cytokine-mediated signaling pathway
Aspect: biological process
Evidence codes: IBA biological aspect of ancestor; IEA electronic annotation; ISS sequence or structural similarity

Genes annotated directly (1):
- IL10 (interleukin 10): involved in, ISS; IBA

Genes annotated directly: involved in, IEA (4):
JAK1 IL10RA STAT3 IL10RB
